# ASCOM complex

Organism: Homo sapiens
Source: Harmonizome dataset CORUM Protein Complexes
Set type: protein complex
Association: protein-protein complex associations from curated complexes
Measurement: association by literature curation

Genes (7):
ASH2L, KMT2C, KMT2D, NCOA6, RBBP5, TUBA4A, TUBB

Link: http://mips.helmholtz-muenchen.de/genre/proj/corum/complexdetails.html?id=1400
